Organism: Mus musculus
Source: MSigDB 2026.2.Mm, Mammalian Phenotype Ontology

Members (913):
1700028K03Rik, 1700102P08Rik, 2510002D24Rik, 4930447C04Rik, 4930590J08Rik, Abi2, Abo, Acox1, Acss3, Actb, Actl7b, Acvr1b, Acvr2a, Adad2, Adam26a, Adamts16, Adamts2, Adamtsl2, Adarb2, Adgb, Adgrg1, Adgrv1, Adipor2, Adm2, Adra1b,
Adra2a, Aff4, Ago4, Agpat2, Agps, Agtpbp1, Ahr, Ak7, Akap12, Akap9, Alk, Alkbh1, Alkbh5, Alms1, Amelx, Amh, Amhr2, Ankrd31, Aoc1l1, Ap4e1, Apc, Apobec1, Aqp4, Ar, Arb2a,
Arfip1, Arid5b, Arl16, Arl4a, Arsa, Arvcf, Arx, Asah1, Aspm, Asz1, Atat1, Atf2, Atf7ip2, Atm, Atn1, Atr, Axdnd1, Baiap2, Bambi, Bard1, Bax, Baz2a, Bcl2l1, Bcl2l2, Bco2,
Bcorl1, Bend2, Blk, Bmal1, Bmi1, Bmp3, Bmp4, Bmp8b, Bmpr1b, Bmyc, Bnc1, Boll, Brca1, Brca2, Brd7, Brdt, Brip1, Brme1, Brwd1, Bsg, Btbd18, Bub1, Bud31, C9orf72, Cactin,
Cadm1, Calb1, Camk4, Cand1, Canx, Card11, Cbfa2t2, Cbx2, Cbx3, Cby3, Ccdc152, Ccdc157, Ccdc178, Ccdc183, Ccdc88c, Ccna1, Ccnb1ip1, Ccnd2, Ccne2, Cd27, Cd9, Cdan1, Cdh11, Cdk2, Cdk4,
Cdkn1a, Cdkn1c, Cdkn2a, Cdkn2c, Cdkn2d, Celsr1, Cenpb, Cep131, Cep250, Cep63, Cep70, Cer1, Cfap119, Cfap65, Cfap91, Cftr, Cga, Ch25h, Chchd10, Chd7, Chfr, Chmp2b, Chst8, Chtf18, Chuk,
Cib1, Cib4, Cibar1, CK137956, Cks2, Clasp1, Clca2, Clcn2, Clcnkb, Cldn11, Clpp, Clspn, Cnbd2, Cngb3, Cnot7, Cnpy2, Cntd1, Col1a1, Cpap, Cpeb1, Cpeb3, Crem, Crisp4, Crx, Csf2,
Csf3r, Csnk1g2, Csnk2a2, Cst8, Ctcfl, Cthrc1, Ctsl, Cttn, Cul4a, Cyct, Cygb, Cyp11a1, Cyp19a1, Cyp26b1, Cyp27b1, Cyp7b1, Cyren, Cyth4, D1Pas1, Dazap1, Dazl, Dbndd2, Dcun1d1, Ddhd1, Ddx25,
Ddx4, Dedd, Dhh, Disp3, Dmc1, Dmrt1, Dmrtb1, Dmrtc2, Dnaaf3, Dnaja1, Dnajc6, Dnd1, Dnmt3c, Dnmt3l, Dpy19l2, Drc7, Drd2, Dynlt2a1, E2f1, E330023G01Rik, Ebf2, Edn2, Egfr, Egr1, Egr4,
Ehd1, Ehd4, Eif2s2, Eif2s3y, Eif4enif1, Eif4g3, Elavl2, Elovl2, Emc10, Emx2, Endog, Eno4, Entr1, Epb41l2, Eppin, Esr1, Etv5, Ewsr1, Exo1, Extl3, Ezhip, Faap100, Faap20, Fads1, Fads2,
Faiml, Fam170a, Fam221a, Fanca, Fancb, Fancc, Fancd2, Fance, Fancf, Fancg, Fanci, Fancl, Fancm, Far1, Fbrsl1, Fbxo38, Fbxo43, Fbxo47, Fbxo7, Fbxw18, Fgd3, Fgd5, Fgf9, Fgfr2, Fhl2,
Fhl5, Figla, Fkbp4, Fkbp6, Fmr1, Fndc3a, Folr1, Foxa3, Foxc1, Foxe3, Foxl2, Foxn1, Foxp3, Foxr1, Fshb, Fshr, Fus, Fxr1, Fyn, Fzd1, Gabra5, Gabrr2, Gadd45g, Gal, Gal3st1,
Galnt3, Galp, Garin1b, Garin2, Gas2l1, Gata4, Gba2, Gbgt1, Gdf9, Gfi1b, Gga1, Ggnbp2, Ggt1, Gh, Ghr, Gigyf2, Gja1, Gm17266, Gm38999, Gm5148, Gmnc, Gnpat, Gnrh1, Gnrhr, Golga2,
Golga3, Gp1bb, Gpat2, Gpbar1, Gpld1, Gpr160, Gprc6a, Gpx1, Greb1l, Gt(ROSA)26Sor, Gtf2a1, Gtf2i, Gtsf1, Guf1, H2ax, H3f4, Hadh, Hcls1, Hdac2, Hdgfl1, Helq, Henmt1, Hfm1, Hhat, Hip1,
Hmga1, Hmga2, Hmox1, Hoatz, Hormad1, Hormad2, Hoxa10, Hoxa11, Hoxa5, Hprt1, Hsd17b1, Hsd17b3, Hsd17b4, Hsf2, Hsf2bp, Hsf5, Hsp90aa1, Hspa2, Hspa4, Hspbp1, Htr1b, Id3, Ide, Ift56, Il25,
Ing2, Inhba, Insl3, Insl6, Iqch, Irs2, Islr, Jam3, Jazf1, Kansl1l, Kash5, Katnal1, Katnb1, Kbtbd11, Kctd13, Kctd19, Kdm3a, Kif18a, Kif6, Kiss1r, Kit, Kitl, Kl, Klhl1, Klhl10,
Klhl6, Knstrn, Kpna2, Kpna6, Krt1, Krt2, Krt33b, Krt72, Lama2, Lancl1, Larp1, Lbr, Lep, Lepr, Lfng, Lgals3, Lhb, Lhcgr, Lhx1, Lhx3, Lhx8, Lhx9, Limk2, Lin28a, Lipc,
Lipe, Lmna, Lmtk2, Loricrin, Lpin1, Lrat, Lrfn3, Lrguk, Lrrc8c, Lst1, Lypd6, M1ap, Mad2l2, Mael, Magel2, Majin, Man2a2, Map2, Map3k4, Map7, Marchf6, Mark2, Mark4, Mast4, Mc3r,
Mcm8, Mcm9, Mcmdc2, Mcph1, Mdc1, Mei1, Mei4, Meiob, Meioc, Meiosin, Meis3, Mfng, Mfsd1, Midn, Mir202, Mir505, Mkrn2, Mkrn3, Mlh1, Mlh3, Mlx, Mmp14, Mns1, Mogat2, Morc1,
Morc2a, Morc2b, Mov10l1, Mpig6b, Mplkip, Mrnip, Msh4, Msh5, Mst1r, Mthfr, Mtmr14, Mvk, Mybl1, Mycbpap, Myo1g, Naa10, Nabp1, Nanos2, Nanos3, Ncoa1, Ncoa2, Ncoa3, Ndc1, Ndrg3, Nedd4,
Nek1, Nemp1, Nfe2l2, Nhlh2, Nhsl1, Nkapl, Nkd1, Nkx2-1, Nlrp9b, Nobox, Nos1, Nos3, Notum, Npc1, Npepps, Nphp1, Nppc, Npr2, Npr3, Nr0b1, Nr0b2, Nr2c2, Nr2f2, Nr5a1, Nsmf,
Ntmt1, Nupr1, Nutm1, Nxf2, Oca2, Odf4, Olfm1, Or1e21, Orai1, Osr1, Otx1, Otx2, Ovol1, P2rx2, Pabir2, Pafah1b1, Pafah1b2, Pank2, Papolb, Pappa, Parl, Parp12, Patz1, Pax8, Pbx1,
Pbx3, Pcgf2, Pcnt, Pcsk1, Pcyt1b, Pdcd6ip, Pdcl2, Pde11a, Pdgfra, Pdk1, Pdp1, Pdpk1, Peg3, Penk, Pepd, Pex7, Pfdn5, Pgap6, Pgbd1, Pgc, Phf13, Phf19, Pias2, Pick1, Pik3cb,
Pin1, Pitx2, Piwil1, Piwil2, Piwil4, Pla2g2f, Pla2g5, Plat, Pld6, Pldi, Plekha1, Plk4, Plppr5, Pms2, Pnldc1, Poc1a, Poc5, Pofut2, Pold3, Pole2, Polg, Polr3h, Porcn, Postn, Pot1a,
Pot1b, Ppm1d, Ppp1cc, Ppp2r1b, Pramel1, Pramel12, Pramel13, Prdm1, Prdm5, Prdm9, Prdx4, Prkcq, Prokr2, Prop1, Prr19, Prss33, Prss35, Prss47, Psap, Psip1, Psma8, Psmb11, Psmc3ip, Ptdss2, Ptgis,
Ptgs2, Pth2, Ptp4a2, Ptpn6, Pts, Pttg1, Pum1, Pum2, R3hdm1, Rab18, Rab39b, Rabgap1, Rabl2, Rac1, Rad18, Rad21l, Rad23b, Rad50, Rad51ap2, Rad51c, Ranbp2, Ranbp9, Rapgef5, Rapgef6, Rassf8,
Rbm10, Rbm22, Rbm46, Rbm5, Rbmxl2, Rdh10, Rec114, Rec8, Redic1, Rfwd3, Rfx2, Rhag, Rhobtb3, Rimklb, Rln1, Rnf135, Rnf138, Rnf168, Rnf17, Rnf212, Rnf216, Rnf4, Rnf8, Ror2, Rora,
Rpap3, Rpe, Rpl10l, Rpl29, Rpl39l, Rspo1, Rtn4rl2, Rxfp1, Rxfp2, S100a1, Sacm1l, Safb, Sall3, Sbf1, Sbspon, Scai, Scaper, Scel, Scml2, Selenot, Septin12, Setd3, Setx, Sgo2a, Sgpl1,
Sh2b1, Sh2d3c, Shcbp1l, Shoc1, Siah1a, Siglech, Sinhcaf, Sirt1, Six5, Six6, Slc12a2, Slc14a1, Slc19a2, Slc25a3, Slc25a31, Slc26a4, Slc4a2, Slitrk1, Slx4, Smad1, Smc1b, Smpd3, Smyd4, Snai2, Snord50a,
Snord50b, Snrpe, Sod1, Sohlh1, Sohlh2, Sox17, Sox2, Sox3, Sox30, Sox8, Sox9, Sp4, Spag16, Spast, Spata16, Spata2, Spata20, Spata22, Spata31f3, Spdya, Spidr, Spink2, Spmap2, Spmip7, Spo11,
Spocd1, Sppl2c, Srd5a2, Srr, Sry, Ssmem1, Stag3, Star, Stc2, Stk10, Stk35, Strbp, Stub1, Stx2, Sult1e1, Sun1, Sun3, Swsap1, Syce1, Syce2, Syce3, Sycp1, Sycp2, Sycp3, Tac2,
Tacr3, Tacstd2, Taf4b, Taf7l, Tafazzin, Tas2r139, Tasp1, Tbc1d20, Tbpl1, Tbpl2, Tcf21, Tcf25, Tcfl5, Tdrd1, Tdrd12, Tdrd5, Tdrd6, Tdrd7, Tdrd9, Tdrkh, Tent4a, Terb2, Terc, Tert, Tesmin,
Tet1, Tex12, Tex14, Tex15, Tex19.1, Tex46, Tgfb2, Thap4, Thumpd1, Tial1, Tinf2, Tkt, Tle3, Tmc7, Tmco1, Tmed10, Tmem119, Tmem184b, Tmem203, Tmem237, Tmem240, Tmem278, Tmem45a, Tmem97, Tmf1,
Tmprss2, Tnf, Tnfaip3, Top6bl, Topaz1, Tpst2, Trappc1, Trappc2l, Trim28, Trim37, Trim41, Trip13, Trp53, Trp63, Tsc22d3, Tsga8, Tspan32, Tspyl5, Tst, Tsx, Tubb4b, Tusc2, Twist2, Txlna, Txndc5,
Tyro3, Ubb, Ube2b, Ube2d2a, Ube2j2, Ube2q1, Ube3a, Ubqln4, Ubtf, Uchl1, Ulk3, Unc13b, Upf3a, Upk1a, Usp1, Usp17lc, Utp14b, Vdac3, Vgf, Vps13b, Vps54, Vrk1, Wdr11, Wdr48, Wdr62,
Wfdc15a, Wnt11, Wnt4, Wt1, Wwox, Wwtr1, Xkr8, Xpa, Xpo4, Xrcc5, Ybx2, Ybx3, Ythdc2, Zbtb16, Zbtb46, Zc2hc1c, Zc3h14, Zc3hc1, Zcchc8, Zcwpw1, Zdhhc14, Zdhhc19, Zfand6, Zfp110, Zfp148,
Zfp296, Zfp384, Zfp42, Zfp474, Zfp541, Zfp628, Zfp644, Zfpm2, Zglp1, Zmym3, Zmynd11, Zp3, Zswim7

Set: MP_ABNORMAL_SEX_DETERMINATION
anomaly of primary or secondary sexual development or characteristics
Exact source: MP:0002210
